myoblast migration
Canis lupus familiaris, Gene Ontology annotations

The orderly movement of a myoblast from one site to another, often during the development of a multicellular organism. A myoblast is a cell type that, by fusion with other myoblasts, gives rise to the myotubes that eventually develop into skeletal muscle fibers.

Identifier: GO:0051451
Parent terms: is a muscle cell migration
Child terms with annotated genes: myoblast migration involved in skeletal muscle regeneration (4)
Aspect: biological process
Evidence codes: IEA electronic annotation

Genes annotated directly (2):
- MEGF10 (multiple EGF like domains 10): involved in, IEA
- THBS4 (thrombospondin 4): involved in, IEA

Further genes annotated to more specific terms (4):
- AKIRIN1 (akirin 1)
- ANXA1 (annexin A1)
- MSTN (myostatin)
- A0A8I3Q4R3
